# fibrinogen binding

Organism: Sus scrofa
Source: Gene Ontology annotations
Aspect: molecular function
Evidence codes: IEA electronic annotation

Binding to fibrinogen, a highly soluble hexameric glycoprotein complex that is found in blood plasma and is converted to fibrin by thrombin in the coagulation cascade.

Genes annotated directly (2):
- CD47 (CD47 molecule): enables, IEA
- THBS1 (thrombospondin 1): enables, IEA

Identifier: GO:0070051
Parent terms: is a protein-containing complex binding
